microRNA set: RBM19
Species: Homo sapiens
Database: miEAA, miRTarBase mature

microRNAs (3):
- hsa-let-7b-5p
- hsa-miR-26b-5p
- hsa-miR-98-5p
